Organism: Candidozyma auris
Source: Gene Ontology annotations
Aspect: molecular function
Evidence codes: IEA electronic annotation

Genes annotated directly (2):
- CJI97_004438: enables, IEA
- CJI97_003446: enables, IEA

GO term: phosphoglycerate mutase activity
Catalysis of the reaction: (2R)-2-phosphoglycerate = (2R)-3-phosphoglycerate.
Identifier: GO:0004619
Synonyms: PGM
Parent terms: is a intramolecular phosphotransferase activity
